# oxidoreductase activity, acting on the CH-OH group of donors, oxygen as acceptor

Organism: Nakaseomyces glabratus CBS 138
Source: Gene Ontology annotations
Aspect: molecular function
Evidence codes: IEA electronic annotation

Catalysis of an oxidation-reduction (redox) reaction in which a CH-OH group acts as a hydrogen or electron donor and reduces an oxygen molecule.

Genes annotated directly (1):
- CAGL0H04125g: enables, IEA

Identifier: GO:0016899
Parent terms: is a oxidoreductase activity, acting on CH-OH group of donors
